Organism: Homo sapiens
Source: miEAA, NPInter mature

microRNAs (2):
- hsa-miR-455-3p
- hsa-miR-615-3p

microRNA set: DDX55
